# RNA polymerase I assembly

Organism: Candida albicans SC5314
Source: Gene Ontology annotations
Aspect: biological process
Evidence codes: IBA biological aspect of ancestor

The aggregation, arrangement and bonding together of a set of components to form the eukaryotic RNA polymerase I complex.

Genes annotated directly (1):
- GIM5 (Gim5p): involved in, IBA

Identifier: GO:1990113
Synonyms: DNA-directed RNA polymerase I complex assembly; RNA Polymerase I complex assembly
Parent terms: is a protein-containing complex assembly
